# agammaglobulinemia 9

Organism: Homo sapiens
Source: Rat Genome Database disease ontology annotations
Evidence codes: IAGP association of genotype and phenotype

An agammaglobulinemia that is characterized by recurrent bacterial infections associated with agammaglobulinemia and absence of circulating B cells and that has material basis in homozygous or compound heterozygous mutation in the SLC39A7 gene on chromosome 6p21.

Genes annotated directly (1):
- SLC39A7 (solute carrier family 39 member 7): IAGP from ClinVar; IAGP from OMIM; IAGP from ClinVar PMID:25741868; 1 more

Identifier: DOID:0081141
Synonyms: Agammaglobulinemia 9, Autosomal Recessive; agammaglobulinemia, autosomal recessive, due to SLC39A7 defect; AGM9; SLC39A7-RELATED CONDITION
Parent terms: is a autosomal recessive disease; is a agammaglobulinemia
